GO term: fibrinogen complex
Species: Mus musculus
Database: Gene Ontology annotations
Description: A highly soluble, elongated protein complex found in blood plasma and involved in clot formation. It is converted into fibrin monomer by the action of thrombin. In the mouse, fibrinogen is a hexamer, 46 nm long and 9 nm maximal diameter, containing two sets of nonidentical chains (alpha, beta, and gamma) linked together by disulfide bonds.
Identifier: GO:0005577
Synonyms: fibrinogen
Parent terms: is a extracellular protein-containing complex
Aspect: cellular component
Evidence codes: IBA biological aspect of ancestor; IEA electronic annotation; ISO sequence orthology

Genes annotated directly (2):
- Fga (fibrinogen alpha chain): part of, IEA; IBA; ISO
- Thbs1 (thrombospondin 1): part of, ISO

Genes annotated directly: part of, IEA; ISO (4):
- Fgb (fibrinogen beta chain)
- Fgg (fibrinogen gamma chain)
- Fn1 (fibronectin 1)
- Serpinf2 (serine (or cysteine) peptidase inhibitor, clade F, member 2)
